Organism: Macaca mulatta
Source: Gene Ontology annotations
Aspect: biological process
Evidence codes: IBA biological aspect of ancestor; IEA electronic annotation

Genes annotated directly: involved in, IBA (4):
MTSS1, SYNPO2L, NDST1, SYNPO2

Genes annotated directly: involved in, IEA (6):
LIMK1, SWAP70, PLEK, CERS5, VIL1, CX3CL1

Further genes annotated to more specific terms (37):
- A0A1D5Q2E8
- ABL1 (ABL proto-oncogene 1, non-receptor tyrosine kinase)
- APOA1 (apolipoprotein A1)
- ARHGEF10 (Rho guanine nucleotide exchange factor 10)
- ARHGEF10L (Rho guanine nucleotide exchange factor 10 like)
- ARHGEF15 (Rho guanine nucleotide exchange factor 15)
- BAG4 (BAG cochaperone 4)
- CARMIL1 (capping protein regulator and myosin 1 linker 1)
- CCDC88A (coiled-coil domain containing 88A)
- CCN2 (cellular communication network factor 2)
- CDC42 (cell division cycle 42)
- EPHA1 (EPH receptor A1)
- EVL (Enah/Vasp-like)
- FERMT2 (FERM domain containing kindlin 2)
- FHOD1 (formin homology 2 domain containing 1)
- FHOD3 (formin homology 2 domain containing 3)
- GPR65 (G protein-coupled receptor 65)
- LIMCH1 (LIM and calponin homology domains 1)
- MYOC (myocilin)
- NF2 (NF2, moesin-ezrin-radixin like (MERLIN) tumor suppressor)
- NRP1 (neuropilin 1)
- PAK1 (p21 (RAC1) activated kinase 1)
- PFN1 (profilin 1)
- PFN2 (profilin 2)
- PFN3 (profilin 3)
- PPM1E (protein phosphatase, Mg2+/Mn2+ dependent 1E)
- PPM1F (protein phosphatase, Mg2+/Mn2+ dependent 1F)
- RAPGEF3 (Rap guanine nucleotide exchange factor 3)
- RGCC (regulator of cell cycle)
- ROCK2 (Rho associated coiled-coil containing protein kinase 2)
- SERPINF2 (serpin family F member 2)
- SH3PXD2B (SH3 and PX domains 2B)
- SORBS3 (sorbin and SH3 domain containing 3)
- TESK1 (testis associated actin remodelling kinase 1)
- TGFB3 (transforming growth factor beta 3)
- TGFBR1 (transforming growth factor beta receptor 1)
- WNT4 (Wnt family member 4)

GO term: positive regulation of actin filament bundle assembly
Any process that activates or increases the frequency, rate or extent of the assembly of actin filament bundles.
Identifier: GO:0032233
Synonyms: up regulation of actin filament bundle formation; up-regulation of actin filament bundle formation; upregulation of actin filament bundle formation
Parent terms: is a regulation of actin filament bundle assembly; is a positive regulation of cellular component biogenesis; is a positive regulation of cytoskeleton organization; is a positive regulation of supramolecular fiber organization
Regulates: positively regulates actin filament bundle assembly
Child terms with annotated genes: positive regulation of stress fiber assembly (38)
